intracellular membrane-bounded organelle
Homo sapiens, miEAA, miRPathDB GO Cellular component mature

microRNAs (284):
hsa-let-7a-2-3p, hsa-let-7a-3p, hsa-let-7a-5p, hsa-let-7b-5p, hsa-let-7c-3p, hsa-let-7c-5p, hsa-let-7e-5p, hsa-let-7f-1-3p, hsa-let-7g-3p, hsa-miR-1-3p, hsa-miR-100-5p, hsa-miR-101-3p, hsa-miR-103a-3p, hsa-miR-106a-5p, hsa-miR-106b-3p, hsa-miR-106b-5p, hsa-miR-107, hsa-miR-10a-5p, hsa-miR-10b-5p, hsa-miR-1180-3p, hsa-miR-1184, hsa-miR-1204, hsa-miR-1226-3p, hsa-miR-1229-3p, hsa-miR-1233-5p,
hsa-miR-124-3p, hsa-miR-1257, hsa-miR-125a-5p, hsa-miR-125b-5p, hsa-miR-1260b, hsa-miR-128-3p, hsa-miR-1296-5p, hsa-miR-1301-3p, hsa-miR-130a-3p, hsa-miR-130a-5p, hsa-miR-130b-3p, hsa-miR-138-5p, hsa-miR-139-5p, hsa-miR-141-3p, hsa-miR-142-3p, hsa-miR-144-3p, hsa-miR-145-5p, hsa-miR-148a-3p, hsa-miR-149-5p, hsa-miR-153-5p, hsa-miR-155-5p, hsa-miR-15a-5p, hsa-miR-15b-5p, hsa-miR-17-3p, hsa-miR-17-5p,
hsa-miR-181a-5p, hsa-miR-181b-5p, hsa-miR-181c-5p, hsa-miR-181d-5p, hsa-miR-183-3p, hsa-miR-183-5p, hsa-miR-185-5p, hsa-miR-186-5p, hsa-miR-187-5p, hsa-miR-18a-3p, hsa-miR-18a-5p, hsa-miR-18b-5p, hsa-miR-192-5p, hsa-miR-193b-3p, hsa-miR-195-5p, hsa-miR-196a-5p, hsa-miR-196b-5p, hsa-miR-197-3p, hsa-miR-199a-5p, hsa-miR-19a-3p, hsa-miR-19b-3p, hsa-miR-200a-3p, hsa-miR-200b-3p, hsa-miR-200b-5p, hsa-miR-200c-3p,
hsa-miR-203a-3p, hsa-miR-203a-5p, hsa-miR-205-5p, hsa-miR-2054, hsa-miR-206, hsa-miR-20a-5p, hsa-miR-20b-5p, hsa-miR-21-5p, hsa-miR-2110, hsa-miR-212-3p, hsa-miR-214-3p, hsa-miR-215-5p, hsa-miR-216a-5p, hsa-miR-218-2-3p, hsa-miR-218-5p, hsa-miR-219a-2-3p, hsa-miR-219b-3p, hsa-miR-22-3p, hsa-miR-221-3p, hsa-miR-222-3p, hsa-miR-23a-3p, hsa-miR-23b-3p, hsa-miR-23c, hsa-miR-24-3p, hsa-miR-25-3p,
hsa-miR-2681-5p, hsa-miR-26a-5p, hsa-miR-27a-3p, hsa-miR-27b-3p, hsa-miR-296-3p, hsa-miR-29a-3p, hsa-miR-29b-3p, hsa-miR-29c-3p, hsa-miR-301a-3p, hsa-miR-301b-3p, hsa-miR-3064-5p, hsa-miR-30a-5p, hsa-miR-30b-5p, hsa-miR-30c-5p, hsa-miR-30d-5p, hsa-miR-30e-5p, hsa-miR-31-5p, hsa-miR-3148, hsa-miR-3153, hsa-miR-3189-5p, hsa-miR-32-5p, hsa-miR-320e, hsa-miR-324-3p, hsa-miR-324-5p, hsa-miR-328-3p,
hsa-miR-331-3p, hsa-miR-33a-3p, hsa-miR-340-5p, hsa-miR-342-3p, hsa-miR-342-5p, hsa-miR-34a-5p, hsa-miR-3606-3p, hsa-miR-361-5p, hsa-miR-3611, hsa-miR-3666, hsa-miR-3668, hsa-miR-367-3p, hsa-miR-378a-3p, hsa-miR-3928-3p, hsa-miR-3973, hsa-miR-3978, hsa-miR-412-3p, hsa-miR-423-3p, hsa-miR-423-5p, hsa-miR-424-5p, hsa-miR-425-5p, hsa-miR-4261, hsa-miR-4262, hsa-miR-4271, hsa-miR-4278,
hsa-miR-429, hsa-miR-4295, hsa-miR-4310, hsa-miR-4318, hsa-miR-4418, hsa-miR-4423-3p, hsa-miR-4468, hsa-miR-4481, hsa-miR-4504, hsa-miR-452-5p, hsa-miR-454-3p, hsa-miR-455-3p, hsa-miR-4653-3p, hsa-miR-4666a-3p, hsa-miR-4668-5p, hsa-miR-4671-5p, hsa-miR-4676-3p, hsa-miR-4687-3p, hsa-miR-4694-3p, hsa-miR-4709-3p, hsa-miR-4720-3p, hsa-miR-4723-5p, hsa-miR-4725-3p, hsa-miR-4745-5p, hsa-miR-4747-5p,
hsa-miR-4794, hsa-miR-4795-3p, hsa-miR-4795-5p, hsa-miR-4804-3p, hsa-miR-484, hsa-miR-488-5p, hsa-miR-494-3p, hsa-miR-497-5p, hsa-miR-503-5p, hsa-miR-505-5p, hsa-miR-509-3-5p, hsa-miR-509-5p, hsa-miR-510-5p, hsa-miR-513a-3p, hsa-miR-513a-5p, hsa-miR-513c-3p, hsa-miR-5196-5p, hsa-miR-519a-3p, hsa-miR-519b-3p, hsa-miR-519c-3p, hsa-miR-519d-3p, hsa-miR-520d-5p, hsa-miR-524-5p, hsa-miR-539-5p, hsa-miR-548ac,
hsa-miR-548as-3p, hsa-miR-548at-5p, hsa-miR-548av-3p, hsa-miR-548az-5p, hsa-miR-548bb-3p, hsa-miR-548c-3p, hsa-miR-548d-3p, hsa-miR-548h-3p, hsa-miR-548l, hsa-miR-548n, hsa-miR-548t-5p, hsa-miR-548v, hsa-miR-548z, hsa-miR-559, hsa-miR-561-3p, hsa-miR-5681a, hsa-miR-5692a, hsa-miR-5698, hsa-miR-577, hsa-miR-584-5p, hsa-miR-590-3p, hsa-miR-595, hsa-miR-605-3p, hsa-miR-607, hsa-miR-6077,
hsa-miR-6134, hsa-miR-615-3p, hsa-miR-6165, hsa-miR-628-3p, hsa-miR-648, hsa-miR-6504-5p, hsa-miR-651-3p, hsa-miR-652-3p, hsa-miR-664a-3p, hsa-miR-664a-5p, hsa-miR-6731-5p, hsa-miR-6733-5p, hsa-miR-6735-3p, hsa-miR-6739-5p, hsa-miR-675-5p, hsa-miR-6750-5p, hsa-miR-6757-5p, hsa-miR-6766-5p, hsa-miR-6780b-5p, hsa-miR-6792-5p, hsa-miR-6820-5p, hsa-miR-6822-5p, hsa-miR-6825-5p, hsa-miR-6826-5p, hsa-miR-6838-5p,
hsa-miR-6850-3p, hsa-miR-6859-3p, hsa-miR-6870-5p, hsa-miR-6872-3p, hsa-miR-6878-5p, hsa-miR-7-1-3p, hsa-miR-7-2-3p, hsa-miR-7111-5p, hsa-miR-7154-3p, hsa-miR-7157-5p, hsa-miR-744-5p, hsa-miR-758-5p, hsa-miR-766-3p, hsa-miR-766-5p, hsa-miR-770-5p, hsa-miR-7854-3p, hsa-miR-8085, hsa-miR-877-3p, hsa-miR-877-5p, hsa-miR-889-3p, hsa-miR-892c-3p, hsa-miR-92a-1-5p, hsa-miR-92a-2-5p, hsa-miR-92b-3p, hsa-miR-93-3p,
hsa-miR-93-5p, hsa-miR-935, hsa-miR-940, hsa-miR-941, hsa-miR-96-5p, hsa-miR-98-3p, hsa-miR-98-5p, hsa-miR-99a-5p, hsa-miR-99b-5p
